Organism: Homo sapiens
Source: miEAA, NPInter precursor

microRNAs (5):
- hsa-mir-196a-2
- hsa-mir-99b
- hsa-mir-98
- hsa-mir-99a
- hsa-mir-29c

microRNA set: MTF2
